Organism: Homo sapiens
Source: Gene Ontology annotations
Aspect: biological process
Evidence codes: IEA electronic annotation; ISS sequence or structural similarity

Genes annotated directly (2):
- OSR1 (odd-skipped related transcription factor 1): involved in, ISS; IEA
- AQP1 (aquaporin 1 (Colton blood group)): involved in, IEA

Further genes annotated to more specific terms (5):
CD34 PDGFB PDGFRB TCF21 PDGFRA

GO term: metanephric glomerulus vasculature development
The biological process whose specific outcome is the progression of a metanephric glomerulus vasculature from an initial condition to its mature state. This process begins with the formation of the metanephric glomerulus vasculature and ends with the mature structure. The metanephric glomerulus vasculature is composed of the tubule structures that carry blood or lymph in the metanephric glomerulus.
Identifier: GO:0072239
Parent terms: is a glomerulus vasculature development; part of metanephric glomerulus development
Child terms with annotated genes: metanephric glomerular mesangium development (3); metanephric glomerulus vasculature morphogenesis (3)
